Organism: Canis lupus familiaris
Source: Gene Ontology annotations
Aspect: molecular function
Evidence codes: IEA electronic annotation

Genes annotated directly (1):
- OCRL (OCRL inositol polyphosphate-5-phosphatase): enables, IEA

Further genes annotated to more specific terms (22):
FIG4, INPP4A, INPP4B, INPP5B, INPP5E, INPP5J, INPP5K, MTM1, MTMR1, MTMR14, MTMR2, MTMR3, MTMR4, MTMR6, MTMR7, PIP4P1, PIP4P2, PTEN, PTPMT1, PTPRQ, SYNJ1, SYNJ2

GO term: phosphatidylinositol bisphosphate phosphatase activity
Catalysis of the reaction: 1-phosphatidyl-1D-myo-inositol bisphosphate + H2O = phosphatidylinositol phosphate + phosphate.
Identifier: GO:0034593
Synonyms: phosphatidyl-inositol-bisphosphate phosphatase activity
Parent terms: is a phosphatidylinositol phosphate phosphatase activity
Child terms with annotated genes: phosphatidylinositol-3,4-bisphosphate phosphatase activity (3); phosphatidylinositol-3,5-bisphosphate phosphatase activity (12); phosphatidylinositol-4,5-bisphosphate phosphatase activity (10)
